Organism: Homo sapiens
Source: miEAA, NPInter mature

microRNAs (9):
- hsa-miR-138-2-3p
- hsa-miR-299-3p
- hsa-miR-31-5p
- hsa-miR-335-3p
- hsa-miR-423-5p
- hsa-miR-4644
- hsa-miR-485-3p
- hsa-miR-490-3p
- hsa-miR-6884-5p

microRNA set: NONHSAG013511
